UDP-N-acetylglucosamine 2-epimerase activity
Xenopus tropicalis, Gene Ontology annotations

Catalysis of the reaction: UDP-N-acetyl-D-glucosamine = UDP-N-acetyl-D-mannosamine.

Identifier: GO:0008761
Parent terms: is a racemase and epimerase activity, acting on carbohydrates and derivatives
Aspect: molecular function
Evidence codes: IBA biological aspect of ancestor; IEA electronic annotation

Genes annotated directly (1):
- gne (glucosamine (UDP-N-acetyl)-2-epimerase/N-acetylmannosamine kinase): enables, IEA; IBA
